Organism: Rattus norvegicus
Source: Alliance of Genome Resources disease annotations
Evidence codes: IEA electronic annotation

Associated genes (1):
- Cfp (complement factor properdin): implicated via orthology, IEA based on CFP (Hsa)

Disease: X-linked properdin deficiency
A complement deficiency characterized by decreased plasma levels of complement factor properdin and increased susceptibility to Neisseria species infections that has material basis in homozygous or hemizygous mutation in PFC on chromosome Xp11.23.
Identifier: DOID:0111768
Synonyms: CFPD; CFP-RELATED CONDITION; complement factor properdin deficiency; PFD; properdin deficiency, type 1; Properdin Deficiency, Type I
Parent terms: is a X-linked recessive disease; is a complement deficiency
